Organism: Homo sapiens
Source: miEAA, miRPathDB GO Biological process mature

microRNAs (1):
hsa-miR-6083

microRNA set: planar cell polarity pathway involved in gastrula mediolateral intercalation
